Organism: Homo sapiens
Source: LncTarD

Positively regulated targets (3):
- BCL2 (BCL2 apoptosis regulator): Esophageal cancer, apoptosis process(-); PMID 32825955
- AKT1 (AKT serine/threonine kinase 1): Esophageal cancer, phosphorylation, cell proliferation(+);cell invasion(+); PMID 32825955
- THAP7-AS2: Gastric cancer, interact with protein;histone modification, cancer progression(+); PMID 34608273

Negatively regulated targets (3):
- Caspase9: Esophageal cancer, apoptosis process(-); PMID 32825955
- Caspase3: Esophageal cancer, apoptosis process(-); PMID 32825955
- BAX (BCL2 associated X, apoptosis regulator): Esophageal cancer, apoptosis process(-); PMID 32825955

Targets, other relation (1):
- FOXD2-AS1 (FOXD2 adjacent opposite strand RNA 1): Cervical cancer, RNA stability, tumorigenesis(+); PMID 34589576

Regulator (lncRNA or gene): METTL3 (methyltransferase 3, N6-adenosine-methyltransferase complex catalytic subunit)
